Gene list: APC/C-mediated degradation of cell cycle proteins
Species: Homo sapiens
Database: Harmonizome dataset Reactome Pathways 2014
Link: http://www.reactome.org/PathwayBrowser/#/R-HSA-174143
Set type: pathway

Genes (83):
PSMD1, PSMA6, PSMB8, PSMC1, UBC, AURKA, PSMD9, SKP2, PSMA4, UBE2C, PSMD2, PSMD10, CDC27, PSMB7, PSME1, PSME4, PSMD5, PSME2, PSMF1, AURKB, PSMD12, ANAPC1, RPS27A, CUL1, BTRC,
CDC23, PSMB11, PSME3, PSMB3, UBE2E1, UBB, PSMA8, ANAPC7, PSMB4, CDC20, PSMC2, PTTG1, ANAPC2, NEK2, PSMD7, PSMD3, PSMA3, CCNA2, PSMC3, BUB1B, PSMB10, PSMD8, ANAPC4, PSMB2, PLK1,
PSMD13, PSMB5, PSMD14, ANAPC5, ANAPC11, PSMA7, FZR1, PSMD11, CDC16, PSMD6, CDC26, SKP1, CDK2, FBXO5, PSMA2, PSMB9, CCNB1, PSMC4, PSMA5, PSMA1, PSMC5, MAD2L1, UBE2D1, CCNA1, PSMB6,
CDK1, UBA52, PSMB1, BUB3, CDC14A, PSMD4, ANAPC10, PSMC6
